# Tonsillitis

Organism: Homo sapiens
Source: Harmonizome dataset DisGeNET Gene-Disease Associations
Set type: disease
Association: gene-disease associations curated from genetic association studies
Measurement: genetic association by data aggregation from genome-wide association and other genetic association studies

An upper respiratory tract disease which involves inflammation of the tonsils resulting from bacterial (Group A streptococcus) and viral (Epstein-Barr virus, adenovirus) infections. Symptoms include a severe sore throat (which may be experienced as referred pain to the ears), painful/difficult swallowing, coughing, headache, myalgia (muscle aches), fever and chills. Tonsillitis is characterized by signs of red, swollen tonsils which may have a purulent exudative coating of white patches (i.e. pus). Swelling of the cheeks and neck may occur. (Human Disease Ontology, DOID_10456)

Genes (44):
TLR4 CCL24 CDKN2A GEM PRCP CXCL8 LTA CCL20 ANP32B S100A7 TNFSF13 FCN2 GPX1 VDR AICDA MBL2 GAST FDCSP RNASE2 GALNS RXRB IFNG IL10 PAGR1 SOD2
TLR9 BCL2 EGFR FANCD2 HLA-B IL1B DEFB1 KIR3DL2 SKP1 LTF PDLIM7 KIR3DL1 MTHFR CCNB1 HLA-C KIR2DS1 HIF1A IL6 CCL27

Link: https://www.disgenet.org/browser/0/1/0/C0040425
